Compound: (-)-(E)-Guggulsterone
Species: Homo sapiens
Database: Probes & Drugs

Targets (17):
- ALDH1A1 (aldehyde dehydrogenase 1 family member A1): biochemical pActivity 4.4
- AR (androgen receptor): biochemical pActivity 6.64
- CYP3A4 (cytochrome P450 family 3 subfamily A member 4): biochemical pActivity 6.0
- ESR1 (estrogen receptor 1): biochemical pActivity 4.21
- LEF: biochemical pActivity 4.5
- MAPK1 (mitogen-activated protein kinase 1): biochemical pActivity 4.5
- NR1H2 (nuclear receptor subfamily 1 group H member 2): biochemical pActivity 5.44
- NR1H4 (nuclear receptor subfamily 1 group H member 4): antagonist; biochemical pActivity 5.0
- NR1I2 (nuclear receptor subfamily 1 group I member 2): biochemical pActivity 7.11
- NR3C1 (nuclear receptor subfamily 3 group C member 1): biochemical pActivity 6.2
- NR3C2 (nuclear receptor subfamily 3 group C member 2): biochemical pActivity 6.5
- PGR (progesterone receptor): biochemical pActivity 5.92
- PPARA (peroxisome proliferator activated receptor alpha): biochemical pActivity 4.7
- PPARG (peroxisome proliferator activated receptor gamma): biochemical pActivity 4.57
- RXRA (retinoid X receptor alpha): biochemical pActivity 4.48
- TSHR (thyroid stimulating hormone receptor): biochemical pActivity 4.8
- VDR (vitamin D receptor): biochemical pActivity 5.7
